# Cystinuria

Organism: Homo sapiens
Source: Enrichr library DisGeNET
Set type: genes associated with a disease
Resource: https://www.disgenet.org

Genes (13):
- CAMKMT (calmodulin-lysine N-methyltransferase)
- DDX39A (DExD-box helicase 39A)
- DDX39B (DExD-box helicase 39B)
- PPM1B (protein phosphatase, Mg2+/Mn2+ dependent 1B)
- PREPL (prolyl endopeptidase like)
- RPL3 (ribosomal protein L3)
- SLC1A5 (solute carrier family 1 member 5)
- SLC3A1 (solute carrier family 3 member 1)
- SLC3A2 (solute carrier family 3 member 2)
- SLC7A10 (solute carrier family 7 member 10)
- SLC7A7 (solute carrier family 7 member 7)
- SLC7A9 (solute carrier family 7 member 9)
- TRIP4 (thyroid hormone receptor interactor 4)
